Organism: Homo sapiens
Source: Harmonizome
Gene-disease associations curated from genetic association studies

CAT, MPO, MTHFR, SOD2 (carcinoma, hepatocellular; liver cirrhosis, alcoholic; liver neoplasms; disease cluster belonging to disease group cancer (Genetic Association Database))
HNF4A (maturity onset diabetes of the young; A genetic disease that has_material_basis_in mutations in the MODY genes disrupting insulin production. (Human Disease Ontology, DOID_0050524))
TEK (vascular malformations)
MMP12, MMP13 (neoplasms, glandular and epithelial; ovarian neoplasm; ovarian neoplasms; disease cluster belonging to disease group cancer (Genetic Association Database))
CCL2 (angina pectoris; hypertension; myocardial ischemia; disease cluster belonging to disease group cardiovascular (Genetic Association Database))
SCN5A (atrial fibrillation; brugada syndrome; tachycardia, ventricular; disease cluster belonging to disease group cardiovascular (Genetic Association Database))
APOE (hyperlipidemias; nephrotic syndrome; disease cluster belonging to disease group metabolic (Genetic Association Database))
APOB, F12, F13A1, P2RY12 (peripheral arterial disease)
SLC6A4 (alcohol abuse; cocaine abuse; disease cluster belonging to disease group chemdependency (Genetic Association Database))
CCR5 (cardiovascular diseases; inflammation; kidney failure, chronic; disease cluster belonging to disease group cardiovascular (Genetic Association Database))
ACE (angina pectoris; coronary artery disease; coronary restenosis; diabetes mellitus type ii; diabetes mellitus, type 2; disease cluster belonging to disease group cardiovascular (Genetic Association Database))
UGT1A1 (sickle cell anemia; thalassemia; gilbert syndrome; disease cluster belonging to disease group hematological (Genetic Association Database))
BCL6 (lymphoma, follicle center; disease cluster belonging to disease group other (Genetic Association Database))
CYP11B2 (diabetes mellitus, type 2; diabetic nephropathies; hypertension; disease cluster belonging to disease group metabolic (Genetic Association Database))
HLA-DRB1 (gastrointestinal hemorrhage; haematuria; hematuria; henoch-schoenlein purpura; purpura, schoenlein-henoch; respiratory tract infections; disease cluster belonging to disease group unknown (Genetic Association Database))
SERPINE1, TP53, VEGFA (infertility, female; recurrence; disease cluster belonging to disease group reproduction (Genetic Association Database))
APOC3, APOE (lipids; glucose; atherosclerosis; disease cluster belonging to disease group metabolic (Genetic Association Database))
NOD2 (bacteremia; crohn disease; paratuberculosis; disease cluster belonging to disease group infection (Genetic Association Database))
MTRR, SLC19A1 (thromboembolism, venous; heart anomalies, congenital; neural tube defects; cleft lip with cleft palate; cleft lip without cleft palate; omphalocele; disease cluster belonging to disease group cardiovascular (Genetic Association Database))
KRAS (adenocarcinoma; carcinoma; carcinoma, squamous cell; paranasal sinus neoplasms; disease cluster belonging to disease group cancer (Genetic Association Database))
PDGFD (brain ischemia; diabetes mellitus; genetic diseases, inborn; hypertension; stroke; disease cluster belonging to disease group cardiovascular (Genetic Association Database))
APOE, IL1A, IL1B (brain injuries; nerve degeneration; disease cluster belonging to disease group neurological (Genetic Association Database))
TLR2, TLR3, TLR4, TLR9 (hiv-1 viral load; disease cluster belonging to disease group infection (Genetic Association Database))
CASR, CDC73, MEN1, PTH, VDR (hyperparathyroidism; A parathyroid gland disease characterized by an overactivity of the parathyroid glands, leading to an excess of parathyroid hormone in the body. (Human Disease Ontology, DOID_13543))
FGB (cerebrovascular disease, ischemic; fibrinogen; disease cluster belonging to disease group cardiovascular (Genetic Association Database))
TNFSF4 (atherosclerosis; carotid artery diseases; stroke; disease cluster belonging to disease group cardiovascular (Genetic Association Database))
HFE, TF (birth weight; hemochromatosis; disease cluster belonging to disease group unknown (Genetic Association Database))
IL13RA1, IL13RA2, IL4, STAT6 (chronic obstructive pulmonary disease ; asthma; disease cluster belonging to disease group cardiovascular (Genetic Association Database))
ADRB3 (obesity; polycystic ovarian syndrome; polycystic ovary syndrome; disease cluster belonging to disease group metabolic (Genetic Association Database))
HLA-DRB1 (chronic ulcerative colitis; colitis, ulcerative; disease susceptibility; disease cluster belonging to disease group immune (Genetic Association Database))

Collection: GAD Gene-Disease Associations
